GO term: regulation of actin filament length
Species: Homo sapiens
Database: Gene Ontology annotations
Description: Any process that controls the length of actin filaments in a cell.
Identifier: GO:0030832
Parent terms: is a regulation of cellular component size; is a regulation of actin cytoskeleton organization
Child terms with annotated genes: regulation of actin polymerization or depolymerization (125)
Aspect: biological process
Evidence codes: IBA biological aspect of ancestor; IEA electronic annotation; ISS sequence or structural similarity; NAS non-traceable author statement

Genes annotated directly (4):
- EPS8 (EGFR pathway substrate 8, signaling adaptor): involved in, ISS; IEA
- MYO3A (myosin IIIA): involved in, IBA
- MYO3B (myosin IIIB): involved in, IBA; IEA
- NEB (nebulin): involved in, NAS PMID:7739042

Further genes annotated to more specific terms (124):
- ABITRAM (actin binding transcription modulator)
- ACTN2 (actinin alpha 2)
- ADD1 (adducin 1)
- ADD2 (adducin 2)
- ADD3 (adducin 3)
- ALOX15 (arachidonate 15-lipoxygenase)
- ARF6 (ARF GTPase 6)
- ARFGEF1 (ARF guanine nucleotide exchange factor 1)
- ARHGAP18 (Rho GTPase activating protein 18)
- ARHGAP28 (Rho GTPase activating protein 28)
- ARHGAP35 (Rho GTPase activating protein 35)
- ARHGAP40 (Rho GTPase activating protein 40)
- ARPC5 (actin related protein 2/3 complex subunit 5)
- ARPC5L (actin related protein 2/3 complex subunit 5 like)
- ASB2 (ankyrin repeat and SOCS box containing 2)
- AVIL (advillin)
- BAG4 (BAG cochaperone 4)
- BAIAP2 (BAR/IMD domain containing adaptor protein 2)
- BAIAP2L1 (BAR/IMD domain containing adaptor protein 2 like 1)
- BAIAP2L2 (BAR/IMD domain containing adaptor protein 2 like 2)
- BIN1 (bridging integrator 1)
- BRK1 (BRICK1 subunit of SCAR/WAVE actin nucleating complex)
- C15orf62 (chromosome 15 open reading frame 62)
- CAPG (capping actin protein, gelsolin like)
- CAPZA1 (capping actin protein of muscle Z-line subunit alpha 1)
- CAPZA2 (capping actin protein of muscle Z-line subunit alpha 2)
- CAPZA3 (capping actin protein of muscle Z-line subunit alpha 3)
- CAPZB (capping actin protein of muscle Z-line subunit beta)
- CARMIL1 (capping protein regulator and myosin 1 linker 1)
- CARMIL2 (capping protein regulator and myosin 1 linker 2)
- CCL11 (C-C motif chemokine ligand 11)
- CCL21 (C-C motif chemokine ligand 21)
- CCL24 (C-C motif chemokine ligand 24)
- CCL26 (C-C motif chemokine ligand 26)
- CCR7 (C-C motif chemokine receptor 7)
- CDC42EP1 (CDC42 effector protein 1)
- CDC42EP2 (CDC42 effector protein 2)
- CDC42EP3 (CDC42 effector protein 3)
- CDC42EP4 (CDC42 effector protein 4)
- CDC42EP5 (CDC42 effector protein 5)
- CFL1 (cofilin 1)
- CFL2 (cofilin 2)
- COTL1 (coactosin like F-actin binding protein 1)
- CRACD (capping protein inhibiting regulator of actin dynamics)
- CSF3 (colony stimulating factor 3)
- CTTN (cortactin)
- CXCL12 (C-X-C motif chemokine ligand 12)
- CYFIP1 (cytoplasmic FMR1 interacting protein 1)
- CYFIP2 (cytoplasmic FMR1 interacting protein 2)
- CYRIA (CYFIP related Rac1 interactor A)
- CYRIB (CYFIP related Rac1 interactor B)
- DAAM2 (dishevelled associated activator of morphogenesis 2)
- ESAM (endothelial cell adhesion molecule)
- EVL (Enah/Vasp-like)
- F2RL1 (F2R like trypsin receptor 1)
- FCHSD1 (FCH and double SH3 domains 1)
- FCHSD2 (FCH and double SH3 domains 2)
- FER (FER tyrosine kinase)
- FLII (FLII actin remodeling protein)
- GBA2 (glucosylceramidase beta 2)
- GSN (gelsolin)
- HAX1 (HCLS1 associated protein X-1)
- HCK (HCK proto-oncogene, Src family tyrosine kinase)
- HCLS1 (hematopoietic cell-specific Lyn substrate 1)
- HIP1R (huntingtin interacting protein 1 related)
- KANK1 (KN motif and ankyrin repeat domains 1)
- KANK2 (KN motif and ankyrin repeat domains 2)
- KANK3 (KN motif and ankyrin repeat domains 3)
- KANK4 (KN motif and ankyrin repeat domains 4)
- LATS1 (large tumor suppressor kinase 1)
- LIMA1 (LIM domain and actin binding 1)
- LMOD1 (leiomodin 1)
- LMOD2 (leiomodin 2)
- LMOD3 (leiomodin 3)
- MIR214 (microRNA 214)
- MTPN (myotrophin)
- MYADM (myeloid associated differentiation marker)
- NAA80 (N-alpha-acetyltransferase 80, NatH catalytic subunit)
- NCK1 (NCK adaptor protein 1)
- NCK2 (NCK adaptor protein 2)
- NCKAP1 (NCK associated protein 1)
- NCKAP1L (NCK associated protein 1 like)
- PAK3 (p21 (RAC1) activated kinase 3)
- PDXP (pyridoxal phosphatase)
- PFN1 (profilin 1)
- PFN2 (profilin 2)
- PFN3 (profilin 3)
- PIK3CA (phosphatidylinositol-4,5-bisphosphate 3-kinase catalytic subunit alpha)
- PLEK (pleckstrin)
- PLEKHG2 (pleckstrin homology and RhoGEF domain containing G2)
- PLEKHH2 (pleckstrin homology, MyTH4 and FERM domain containing H2)
- PREX1 (phosphatidylinositol-3,4,5-trisphosphate dependent Rac exchange factor 1)
- PRKCD (protein kinase C delta)
- PRKCE (protein kinase C epsilon)
- PTK2B (protein tyrosine kinase 2 beta)
- PYCARD (PYD and CARD domain containing)
- RASA1 (RAS p21 protein activator 1)
- RDX (radixin)
- SCIN (scinderin)
- SEMA5A (semaphorin 5A)
- SH3BP1 (SH3 domain binding protein 1)
- SLIT2 (slit guidance ligand 2)
- SNX9 (sorting nexin 9)
- SSH1 (slingshot protein phosphatase 1)
- SSH2 (slingshot protein phosphatase 2)
- SSH3 (slingshot protein phosphatase 3)
- SVIL (supervillin)
- SWAP70 (switching B cell complex subunit SWAP70)
- TENM1 (teneurin transmembrane protein 1)
- TMOD1 (tropomodulin 1)
- TMOD2 (tropomodulin 2)
- TMOD3 (tropomodulin 3)
- TMOD4 (tropomodulin 4)
- TMSB4X (thymosin beta 4 X-linked)
- TMSB4Y (thymosin beta 4 Y-linked)
- TRIOBP (TRIO and F-actin binding protein)
- TWF1 (twinfilin actin binding protein 1)
- TWF2 (twinfilin actin binding protein 2)
- VASP (vasodilator stimulated phosphoprotein)
- VIL1 (villin 1)
- VILL (villin like)
- WAS (WASP actin nucleation promoting factor)
- WASHC2C (WASH complex subunit 2C)
- WDR1 (WD repeat domain 1)
